Disease: Usher syndrome type 2
Species: Homo sapiens
Database: GenCC gene-disease validity submissions
Identifier: MONDO:0016484

Genes (4):
- WHRN (whirlin): supportive (autosomal recessive, Orphanet) PMID:20301515
- MYO7A (myosin VIIA): supportive (autosomal recessive, Orphanet) PMID:24831256
- USH2A (usherin): definitive (unknown, ClinGen); supportive (autosomal recessive, Orphanet) PMID:20301515
- ADGRV1 (adhesion G protein-coupled receptor V1): definitive (autosomal recessive, ClinGen) PMID:14740321 PMID:16775142; supportive (autosomal recessive, Orphanet) PMID:20301515
